GeneRIF Biological Term Annotations
Organism: Homo sapiens
Source: Harmonizome
Statements describing functions of genes distilled from biomedical publications

shtnfrifc: HMOX1, TNFRSF1A
alualu: F8, TCIRG1
e378g: ADAM17, EGFR, SRC, TGFA
cep70: CEP70, TUBG1
  centrosomal protein 70kDa.  (NCBI Entrez Gene Database, 80321)
hcap18ll37: CAMP, CYP27B1, IL13, VCAN
recombinanat: ENPP2, GHR, IL15, MGAM
c1562t: MMP1, MMP9
americas: CYP2D6, SOD1
grainyheadlike: GRHL1, RNF2, TFCP2
delphilin: GRID2, GRID2IP
rhophilin: CNKSR1, KLF2
  Interacting selectively and non-covalently with Rho protein, any member of the Rho subfamily of the Ras superfamily of monomeric GTPases. Proteins in the Rho subfamily are involved in relaying signals from cell-surface receptors to the actin cytoskeleton. (Gene Ontology, GO_0017048)
all1af9: AFF1, MLLT3
natb: NAA20, NAA25, NAT1
mus81dependent: MUS81, WRN
broncoalveolar: EGFR, ERBB2
tiki: TRABD2A, TRABD2B
cmannosylation: ADAMTSL1, HYAL1
annexinv: ANXA5, CASP3, TNF
lselectinmediated: ICAM1, SELL
paraoxonase1: CAMK2B, CCL2, IL1B, MPO, NOS3, PON1
cinobufocini: BIRC5, CASP3
mitostatin: PPARGC1A, TCHP
pzlf: EP300, TIMP1, ZBTB16
nup214abl1: ABL1, BCR, NUP214, PTPN2
lymphaticvascular: CD34, ELAVL1, FLT4
gep100arf6: ARF6, IQSEC1
dementiau: FUS, TARDBP
gfat1: GFPT1, PRKAA2
trainingacidosis: GH1, IGF1, IGFBP3
mycnin: BIRC7, MYCN
